Organism: Homo sapiens
Source: miEAA, TransmiR Transcription factors precursor

microRNAs (9):
hsa-mir-12136 hsa-mir-10396a hsa-mir-3124 hsa-mir-4485 hsa-mir-6851 hsa-mir-6743 hsa-mir-3648-2 hsa-mir-6755 hsa-mir-6747

microRNA set: MORC2
